Organism: Danio rerio
Source: FishEnrichr library Phenotype GeneRIF
Set type: genes linked to the term through PubMed papers that mention both

Genes (9):
draxina, gata2b, ihhb, kif11, shha, sulf1, tbx16, tbxta, vangl2

Gene set: floor plate formation
